GO term: negative regulation of defense response to virus
Species: Rattus norvegicus
Database: Gene Ontology annotations
Description: Any process that stops, prevents or reduces the rate or extent of antiviral mechanisms, thereby facilitating viral replication.
Identifier: GO:0050687
Synonyms: down regulation of antiviral response; down-regulation of antiviral response; downregulation of antiviral response; negative regulation of antiviral response
Parent terms: is a negative regulation of response to biotic stimulus; is a negative regulation of defense response; is a negative regulation of response to external stimulus; is a regulation of defense response to virus
Regulates: negatively regulates defense response to virus
Child terms with annotated genes: negative regulation of defense response to virus by host (3)
Aspect: biological process
Evidence codes: IEA electronic annotation; IMP mutant phenotype; ISO sequence orthology; ISS sequence or structural similarity

Genes annotated directly (13):
- Pcbp2 (poly(rC) binding protein 2): involved in, ISO
- Mir26b (microRNA 26b): involved in, ISO
- Fgl2 (fibrinogen-like 2): acts upstream of or within, ISO
- Ppm1b (protein phosphatase, Mg2+/Mn2+ dependent, 1B): involved in, ISS; ISO
- Htra1 (HtrA serine peptidase 1): involved in, IMP PMID:15333144
- Irgm (immunity-related GTPase M): involved in, ISS; ISO
- Ift54 (intraflagellar transport 54): acts upstream of or within, ISO | involved in, IEA; ISO
- Itch (itchy E3 ubiquitin protein ligase): involved in, IEA; ISO
- Ilrun (inflammation and lipid regulator with UBA-like and NBR1-like domains): involved in, IEA; ISO
- Atg5 (autophagy related 5): involved in, IEA; ISO
- Foxp3 (forkhead box P3): involved in, IMP PMID:17878294
- Atg12 (autophagy related 12): involved in, ISO
- C1qbp (complement C1q binding protein): involved in, ISS; IEA; ISO

Further genes annotated to more specific terms (3):
- Mul1 (mitochondrial E3 ubiquitin protein ligase 1)
- Nt5c2 (5'-nucleotidase, cytosolic II)
- Tarbp2 (Tarbp2 subunit of RISC loading complex)
